# DTL (denticleless E3 ubiquitin protein ligase adapter) (part 4 of 4)

Organism: Homo sapiens
Source: GTRD 20.06
Method: at least one ChIP-seq meta-cluster of the factor in the promoter, -1000 to +100 bp from the transcription start site

Bound genes, continued:
PDE7B-AS1, PDE8A, PDGFD, PDGFRB, PDGFRL, PDIA4, PDIA6, PDLIM4, PDLIM7, PDP1, PDPK1, PDPN, PDPR, PDXK, PDYN, PDYN-AS1, PDZD7, PDZD8, PDZK1IP1, PEA15-AS1, PEAK1, PEAR1, PEG3, PELATON, PELP1,
PEMT, PEPD, PER1, PER2, PERM1, PET100, PEX1, PEX11G, PEX13, PEX16, PEX2, PEX39, PEX5, PEX5L, PFAS, PFDN4P1, PFKFB1, PFKFB3, PFKFB4, PFKM, PGA3, PGAP3, PGBD5, PGBDF, PGC,
PGF, PGGHG, PGLYRP2, PGLYRP4, PHACTR2-AS1, PHACTR3, PHB1, PHC1, PHC2, PHC3, PHF1, PHF12, PHF19, PHF20, PHF20L1, PHF23, PHGR1, PHKG2, PHLDB1, PHLDB2, PHOSPHO1, PHOSPHO2, PHOX2A, PHTF1, PHYHIP,
PHYKPL, PIANP, PIERCE1, PIEZO1, PIEZO1P1, PIF1, PIGB, PIGBOS1, PIGF, PIGL, PIGO, PIGT, PIH1D1, PIK3AP1, PIK3C2B, PIK3C2G, PIK3R1, PILRA, PILRB, PINX1, PIP4K2A, PIP4P2, PIP5KL1, PIPOX, PISD,
PITPNA, PITPNB, PITPNC1, PITPNM1, PITPNM2, PITRM1, PITX2, PJA1, PKD1, PKD1L2, PKD2, PKD2L1, PKDCC, PKIG, PKLR, PKM, PKMYT1, PKN1, PKNOX2, PKP3, PKP4, PLA1A, PLA2G15, PLA2G4C, PLA2G4E,
PLA2G6, PLAA, PLAAT2, PLAAT4, PLAUR, PLB1, PLBD1, PLCB2, PLCB3, PLCD3, PLCD4, PLCG1, PLCH1, PLCL1, PLD1, PLD2, PLD3, PLEC, PLEKHA3, PLEKHA4, PLEKHA5, PLEKHA6, PLEKHA7, PLEKHB1, PLEKHG2,
PLEKHG3, PLEKHG4, PLEKHG5, PLEKHG6, PLEKHH1, PLEKHH3, PLEKHM1, PLEKHM3, PLEKHO1, PLIN3, PLK3, PLK5, PLOD1, PLOD3, PLP1, PLPP4, PLPPR1, PLPPR2, PLSCR1, PLTP, PLXNA1, PLXNA2, PLXNA3, PLXNA4, PLXNB1,
PLXND1, PMEL, PMEPA1, PMFBP1, PML, PNCK, PNKD, PNLDC1, PNLIPRP1, PNOC, PNPLA6, PNPLA8, PNPO, PODNL1, POFUT2, POGLUT1, POGLUT3, POGZ, POLA2, POLD1, POLD2, POLDIP3, POLE, POLE2, POLG,
POLH, POLM, POLR1C, POLR1E, POLR2B, POLR2C, POLR2F, POLR2F-AS1, POLR2H, POLR2LP1, POLR2M, POLR3E, POLRMT, POMC, POMGNT1, POMT2, POP4, POR, POU2AF1, POU2F2, POU2F3-AS1, POU5F1, POU6F2, POU6F2-AS1, PP12613,
PP2D1, PPA2, PPAN, PPAN-P2RY11, PPARG, PPARGC1B, PPCDC, PPEF2, PPFIA3, PPFIA4, PPFIBP2, PPIAP20, PPIH, PPIL2, PPM1A, PPM1F, PPM1H, PPM1M, PPM1N, PPOX, PPP1CA, PPP1CC, PPP1R10, PPP1R11, PPP1R12A-AS1,
PPP1R12C, PPP1R13B, PPP1R13L, PPP1R14C, PPP1R15A, PPP1R1A, PPP1R1B, PPP1R21, PPP1R2C, PPP1R37, PPP1R3E, PPP1R42, PPP1R9B, PPP2R2C, PPP2R3A, PPP2R5A, PPP2R5B, PPP2R5D, PPP2R5E, PPP3CA, PPP3R2, PPP4R1, PPP4R3B, PPP4R3B-DT, PPP5C,
PPP5D1P, PPP6R1, PPP6R2, PPRC1, PPT2, PPT2-EGFL8, PPWD1, PRAC1, PRAC2, PRADC1, PRAME, PRAMENP, PRB2, PRCD, PRCP, PRDM11, PRDM15, PRDM8, PRDX2, PRDX3, PREB, PRH1, PRICKLE4, PRKACA, PRKAR1A,
PRKAR1B, PRKCB, PRKCG, PRKCH, PRKCSH, PRKD2, PRKD3, PRKG2, PRLH, PRLHR, PRLR, PRMT1, PRMT5, PRMT8, PROC, PROCA1, PROCR, PRODH2, PROK2, PROKR2, PROM2, PROP1, PROSER1, PROSER2-AS1, PROX1-AS1,
PROZ, PRPF19, PRPF31, PRPF38B, PRPF40A, PRPF40B, PRPF8, PRR14, PRR16, PRR20G, PRR27, PRR29, PRR29-AS1, PRR4, PRR5-ARHGAP8, PRR5L, PRRC2A, PRRC2B, PRRG3, PRRT1, PRRT2, PRSS1, PRSS16, PRSS22, PRSS23,
PRSS29P, PRSS3, PRSS33, PRSS36, PRSS8, PRTG, PRUNE2, PRX, PRXL2A, PSD, PSD2-AS1, PSD3, PSD4, PSEN2, PSG10P, PSG11, PSG2, PSG7, PSG8, PSMA5, PSMB3, PSMC1P4, PSMC1P5, PSMC5, PSMC6,
PSMD1, PSMD11, PSMD3, PSMD4, PSME1, PSORS1C2, PSRC1, PTAFR, PTCH1, PTGER1, PTGES3L, PTGES3L-AARSD1, PTGIR, PTGIS, PTH1R, PTH2, PTK2, PTK2B, PTK7, PTMS, PTOV1, PTP4A3, PTPN13, PTPN18, PTPN2,
PTPN21, PTPN3, PTPN5, PTPN6, PTPN7, PTPRF, PTPRG, PTPRJ, PTPRN, PTPRN2, PTPRO, PTPRS, PTPRT, PTPRU, PTTG2, PTTG3P, PTX3, PTX4, PUDPP3, PUF60, PUM2, PUS10, PVT1, PWWP2A, PXK,
PXMP2, PXN, PXN-AS1, PXT1, PXYLP1, PYCR1, PYCR3, PYGB, PYGM, PYGO2, PYROXD2, PZP, QARS1, QPCT, QPCTL, QRFP, QRICH1, R3HCC1, R3HDML, RAB11FIP1, RAB11FIP3, RAB11FIP4, RAB11FIP5, RAB13, RAB15,
RAB17, RAB17-DT, RAB1A, RAB27A, RAB2B, RAB30, RAB30-DT, RAB31, RAB33B-AS1, RAB34, RAB37, RAB3B, RAB3IL1, RAB4B, RAB6A, RAB7B, RABAC1, RABGAP1, RABGEF1P1, RABGGTA, RABL3, RAC2, RACGAP1, RACK1P1, RACK1P2,
RAD1, RAD21L1, RAD23A, RAD51AP1, RAD51B, RAD54L, RAD54L2, RAD9A, RAET1E, RAG1, RAI1, RAI14, RALBP1, RALGAPA2, RALY, RAMP3, RANBP1, RANBP17, RAP1GAP2, RAPGEF2, RAPGEF3, RAPGEF4, RAPGEF5, RAPGEFL1, RAPSN,
RARA, RARRES2P5, RASAL1, RASAL2, RASAL3, RASGEF1C, RASGRF1, RASGRF2, RASGRP1, RASGRP2, RASGRP4, RASIP1, RASL10A, RASL10B, RASSF4, RASSF7, RASSF8-AS1, RAVER1, RBAKDN, RBBP8-AS1, RBCK1, RBFADN, RBFOX1, RBFOX2, RBFOX3,
RBISP6, RBM10, RBM17, RBM19, RBM20, RBM25, RBM34, RBM47, RBM47-AS1, RBM5, RBM6, RBM8A, RBMS1, RBMS2, RBMS3, RBMXL1, RBP1, RBP5, RBPJ, RBPJL, RBPMS, RBPMS2, RCAN2, RCAN3, RCBTB2,
RCC1L, RCC2P4, RCL1, RCN3, RCVRN, RDH10-AS1, RDH12, RDH5, RDM1P5, REC8, RECQL5, REEP1, REEP5, REG1B, REG3A, RELA, REM1, REM2, RERG, RESP18, REV1, RFC1, RFKP2, RFPL2, RFTN1,
RFX2, RFX4, RGL2, RGL3, RGMA, RGR, RGS10, RGS12, RGS14, RGS20, RGS22, RGS3, RGS6, RGS8, RGS9, RGSL1, RHBDD1, RHBDD2, RHBDF1, RHBDF2, RHBG, RHEX, RHNO1, RHOA, RHOBTB1,
RHOC, RHOH, RHOQ, RHOQ-AS1, RIBC1, RIC3-DT, RIIAD1, RIMBP2, RIMKLB, RIN1, RINL, RIOX2, RIPK3, RIPOR1, RIPOR3, RMDN2, RMDN3, RMND5B, RN7SKP104, RN7SKP123, RN7SKP130, RN7SKP134, RN7SKP155, RN7SKP167, RN7SKP17,
RN7SKP171, RN7SKP172, RN7SKP202, RN7SKP216, RN7SKP22, RN7SKP226, RN7SKP24, RN7SKP252, RN7SKP254, RN7SKP283, RN7SKP288, RN7SKP46, RN7SKP70, RN7SKP89, RN7SL100P, RN7SL12P, RN7SL145P, RN7SL150P, RN7SL172P, RN7SL211P, RN7SL220P, RN7SL229P, RN7SL260P, RN7SL263P, RN7SL274P,
RN7SL311P, RN7SL314P, RN7SL317P, RN7SL321P, RN7SL338P, RN7SL35P, RN7SL364P, RN7SL38P, RN7SL443P, RN7SL468P, RN7SL51P, RN7SL523P, RN7SL556P, RN7SL563P, RN7SL566P, RN7SL584P, RN7SL586P, RN7SL596P, RN7SL63P, RN7SL649P, RN7SL66P, RN7SL670P, RN7SL698P, RN7SL69P, RN7SL703P,
RN7SL704P, RN7SL716P, RN7SL752P, RN7SL756P, RN7SL808P, RN7SL828P, RNA5S17, RNA5SP131, RNA5SP132, RNA5SP140, RNA5SP181, RNA5SP244, RNA5SP260, RNA5SP27, RNA5SP332, RNA5SP357, RNA5SP358, RNA5SP359, RNA5SP378, RNA5SP379, RNA5SP383, RNA5SP388, RNA5SP390, RNA5SP415, RNA5SP42,
RNA5SP432, RNA5SP433, RNA5SP434, RNA5SP440, RNA5SP446, RNA5SP481, RNA5SP484, RNA5SP488, RNA5SP491, RNA5SP74, RNA5SP75, RNA5SP77, RNA5SP84, RNA5SP90, RNASE12, RNASET2, RND1, RND3, RNF10, RNF112, RNF123, RNF130, RNF135, RNF139, RNF145,
RNF166, RNF167, RNF207, RNF212, RNF212B, RNF213, RNF215, RNF216, RNF217, RNF220, RNF222, RNF223, RNF25, RNF31, RNF39, RNF41, RNF43, RNFT1, RNFT2, RNPS1, RNU1-103P, RNU1-109P, RNU1-136P, RNU1-151P, RNU1-155P,
RNU1-34P, RNU1-44P, RNU1-74P, RNU1-80P, RNU2-17P, RNU2-41P, RNU2-58P, RNU4-13P, RNU4-25P, RNU4-50P, RNU6-1075P, RNU6-1098P, RNU6-1122P, RNU6-1124P, RNU6-1125P, RNU6-1138P, RNU6-1191P, RNU6-1236P, RNU6-1264P, RNU6-1286P, RNU6-1301P, RNU6-1305P, RNU6-1307P, RNU6-1309P, RNU6-1310P,
RNU6-1339P, RNU6-160P, RNU6-163P, RNU6-170P, RNU6-179P, RNU6-197P, RNU6-201P, RNU6-213P, RNU6-220P, RNU6-24P, RNU6-26P, RNU6-274P, RNU6-321P, RNU6-339P, RNU6-347P, RNU6-369P, RNU6-442P, RNU6-454P, RNU6-45P, RNU6-485P, RNU6-48P, RNU6-509P, RNU6-545P, RNU6-558P, RNU6-559P,
RNU6-565P, RNU6-56P, RNU6-588P, RNU6-629P, RNU6-643P, RNU6-660P, RNU6-73P, RNU6-756P, RNU6-758P, RNU6-759P, RNU6-763P, RNU6-764P, RNU6-774P, RNU6-777P, RNU6-781P, RNU6-906P, RNU6-920P, RNU6-921P, RNU6-939P, RNU6ATAC11P, RNU6ATAC16P, RNU6ATAC31P, RNU7-129P, RNU7-23P, RNU7-34P,
RNU7-66P, RNU7-6P, RNVU1-1, RNVU1-19, RNVU1-2, RNVU1-2A, RNVU1-4, RNY1P4, ROBO1, ROBO2, ROBO3, ROCK1P1, ROM1, RORA, RORC, RPA2, RPAP1, RPGRIP1, RPH3AL, RPL10AP2, RPL12, RPL12P7, RPL13AP17, RPL13P, RPL15,
RPL15P17, RPL17P15, RPL17P2, RPL17P30, RPL17P34, RPL19P15, RPL19P7, RPL21P117, RPL21P120, RPL21P127, RPL21P129, RPL21P19, RPL21P55, RPL21P56, RPL21P7, RPL21P86, RPL21P94, RPL21P97, RPL23A, RPL23AP1, RPL23AP27, RPL23AP37, RPL23AP65, RPL23AP71, RPL23AP72,
RPL23AP74, RPL23AP75, RPL24P3, RPL26L1, RPL26L1-AS1, RPL27A, RPL29, RPL31, RPL31P15, RPL31P16, RPL31P34, RPL31P46, RPL34P31, RPL34P35, RPL35AP30, RPL36, RPL36AL, RPL36AP46, RPL36AP49, RPL36P6, RPL36P7, RPL37A, RPL37AP4, RPL37P5, RPL3P9,
RPL4, RPL5P6, RPL6P17, RPL7AP14, RPL7AP33, RPL7AP52, RPL7AP53, RPL7L1, RPL7L1P2, RPL7P13, RPL7P47, RPL7P49, RPL8, RPL8P3, RPLP0P6, RPLP1P3, RPS11P4, RPS12P15, RPS12P20, RPS12P28, RPS12P31, RPS14P1, RPS15AP14, RPS16, RPS16P4,
RPS17, RPS17P3, RPS18P11, RPS21-DT, RPS21P1, RPS21P7, RPS25, RPS27, RPS2P36, RPS2P45, RPS3AP49, RPS3P6, RPS4XP10, RPS5P5, RPS6KA2, RPS6KB2, RPS6KC1, RPS8, RPSAP62, RPTOR, RPUSD4, RRBP1, RRM1, RRP12, RRP36,
RSF1, RSKR, RSPH10B, RSPO2, RTEL1, RTKN, RTN1, RTN2, RTN4IP1, RTN4R, RTRAF, RUBCN, RUFY4, RUNDC1, RUNDC3A, RUNX1T1, RUSC1, RUSF1-DT, RUVBL1, RUVBL2, RWDD4, RXRB, RYR1, RYR2, RYR3,
S100A13, S100A14, S100A16, S100A4, S100A5, S100A7, S100A7P1, S1PR1, S1PR5, SAAL1, SACK1A, SACK1E, SACK1F, SACK1H, SACM1L, SAFB2, SALL4, SAMD11, SAMD12, SAMD13, SAMD14, SAMD3, SAMD4B, SAMD8, SAMM50,
SAP30BP, SAP30BP-AS1, SAP30L, SARM1, SARS1, SARS2, SART1, SATB2-AS1, SAXO3, SAXO4, SAXO5, SBK3, SBNO1, SBNO1-AS1, SBNO2, SBSN, SCAF1, SCAMP3, SCAMP5, SCAP, SCARB1, SCARB2, SCARF1, SCARF2, SCARNA11,
SCARNA22, SCG3, SCGB1A1, SCGB2A2, SCGB3A2, SCIN, SCLY, SCMH1, SCN1B, SCN4A, SCN4B, SCN5A, SCNN1A, SCNN1B, SCRIB, SCRN1, SCRT2, SCTR, SCUBE1, SCUBE1-AS1, SCUBE1-AS2, SCUBE2, SDC3, SDCBP2, SDF2,
SDHAP2, SDK1, SDK2, SDR16C6P, SDSL, SEC11A, SEC13, SEC14L1, SEC14L2, SEC14L3, SEC14L5, SEC14L6, SEC24D, SEC31A, SEC31B, SEC61A1, SEH1L, SELENBP1, SELENOM, SELENOP, SELENOW, SELP, SELPLG, SEMA3B, SEMA3F,
SEMA4A, SEMA4B, SEMA4C, SEMA4D, SEMA4F, SEMA4G, SEMA5A, SEMA5B, SEMA6C, SENP2, SENP3, SENP5, SEPTIN12, SEPTIN3, SEPTIN4, SEPTIN5, SEPTIN9, SEPTIN9-DT, SERF2, SERGEF, SERINC2, SERP1, SERPINA1, SERPINA3, SERPINA9,
SERPINB13, SERPINB2, SERPIND1, SERPINF1, SERPING1, SERPINH1, SERTAD4, SESN2, SETD2, SETD3, SETD5, SETD9, SETMAR, SETX, SEZ6, SEZ6L, SEZ6L2, SF1, SF3B2, SF3B3, SF3B6, SFI1, SFMBT2, SFN, SFTA2,
SFTPC, SFXN2, SFXN3, SFXN5, SGCA, SGIP1, SGK2, SGO2, SGPL1, SGSH, SGSM1, SGSM2, SGSM3, SGTB, SH2B1, SH2D2A, SH2D3A, SH2D3C, SH2D6, SH3BP1, SH3BP2, SH3BP5L, SH3GL1, SH3GLB2, SH3PXD2A-AS1,
SH3RF2, SH3TC1, SHANK1, SHANK2, SHARPIN, SHC1, SHC2, SHD, SHF, SHFL, SHISA7, SHKBP1, SHMT2, SHOC1, SHQ1, SHROOM1, SIAE, SIDT1, SIGLEC1, SIGLEC7, SIGLEC8, SIGLEC9, SIGLECL1, SIGMAR1, SIL1,
SIN3B, SIPA1L1, SIPA1L3, SIRAL1, SIRPD, SIRT1, SIRT2, SIRT4, SIRT6, SIRT7, SIT1, SIX1, SKAP2, SKIC2, SKIC3, SKIC8, SKIL, SKP1, SKP1P5, SKP2, SLA, SLC11A2, SLC12A3, SLC12A4, SLC12A5,
SLC12A5-AS1, SLC12A6, SLC12A8, SLC12A9, SLC12A9-AS1, SLC13A2, SLC13A3, SLC13A5, SLC15A2, SLC15A3, SLC16A13, SLC16A3, SLC16A5, SLC17A4, SLC17A6, SLC17A7, SLC18A3, SLC1A2-AS1, SLC1A3, SLC1A3-AS1, SLC1A6, SLC22A17, SLC22A23, SLC22A5, SLC22A7,
SLC22A8, SLC23A1, SLC23A3, SLC24A1, SLC24A4, SLC25A12, SLC25A39, SLC25A42, SLC25A48, SLC25A51P4, SLC26A10P, SLC26A4, SLC26A6, SLC26A9, SLC27A1, SLC27A3, SLC28A1, SLC29A1, SLC29A4, SLC2A10, SLC2A11, SLC2A14, SLC2A8, SLC30A3, SLC30A6P1,
SLC34A1, SLC35A2, SLC35B1, SLC35B2, SLC35D4, SLC35E1, SLC35F4, SLC35F5, SLC35G2, SLC35H1, SLC36A3, SLC37A4, SLC38A10, SLC38A12, SLC38A3, SLC38A5, SLC38A8, SLC39A1, SLC39A12-AS1, SLC39A13, SLC39A14, SLC39A4, SLC3A2, SLC41A1, SLC43A1,
SLC43A2, SLC43A3, SLC44A2, SLC44A3-AS1, SLC44A4, SLC45A2, SLC45A4, SLC45A4-AS1, SLC47A1, SLC48A1, SLC49A3, SLC4A1, SLC4A10, SLC4A2, SLC4A5, SLC4A8, SLC50A1, SLC51A, SLC5A1, SLC5A10, SLC5A11, SLC5A5, SLC5A6, SLC5A9, SLC61A1,
SLC66A2, SLC67A1, SLC68A1, SLC6A12, SLC6A13, SLC6A14P3, SLC6A16, SLC6A2, SLC6A20, SLC6A3, SLC6A4, SLC6A9, SLC7A1, SLC7A6, SLC7A7, SLC7A8, SLC8A3, SLC8B1, SLC9A1, SLC9A2, SLC9A8, SLC9D1, SLCO1C1, SLCO2A1, SLCO2B1,
SLCO4A1, SLFN11, SLFNL1, SLIRP, SLIT1, SLIT2, SLIT3, SLTM, SMAD1, SMAD3, SMARCA4, SMARCD1, SMARCD3, SMARCE1P1, SMARCE1P2, SMARCE1P5, SMC6, SMCHD1, SMCO2, SMCR2, SMDT1, SMG5, SMG6, SMG7, SMG7-AS1,
SMG8, SMG9, SMIM22, SMIM35, SMIM36, SMIM5, SMIM9, SMO, SMOC1, SMOX, SMPD1, SMPD4P1, SMPDL3A, SMTN, SMTNL2, SMU1, SMUG1, SMYD1, SMYD3, SNAP23P1, SNAP25-AS1, SNAP47, SNAP91, SNAPC1, SNCAIP,
SNCG, SND1, SNHG16, SNHG17, SNHG20, SNORA10B, SNORA36A, SNORA36C, SNORA38, SNORA47, SNORA63, SNORA63C, SNORA70D, SNORA80C, SNORD115-9, SNORD116-1, SNORD116-13, SNORD116-21, SNORD116-5, SNORD116-8, SNORD3J, SNORD55, SNORD56, SNORD57, SNORD8,
SNORD86, SNORD88A, SNPH, SNRNP200, SNRNP70, SNRPA, SNRPC, SNTA1, SNUPN, SNX1, SNX11, SNX24, SNX25, SNX27, SNX2P2, SNX30, SNX8, SNX9, SOCS1, SOD1P1, SOFU1, SON, SORBS2, SORBS3, SORCS1,
SORCS2, SORCS3, SORL1, SORT1, SOS1, SOX1-OT, SOX13, SOX2, SOX2-OT, SOX5, SOX6, SOX9-AS1, SP100, SP110, SP6, SP7, SP8, SPA17, SPAAR, SPACA3, SPACA6, SPACA6-AS1, SPACDR, SPAG1, SPAG17,
SPAG5, SPAG8, SPAG9, SPART, SPATA1, SPATA13-AS1, SPATA20, SPATA3, SPATA31F1, SPATA31G1, SPATA6, SPATA8, SPATS2L, SPDYE21, SPDYE4, SPECC1, SPEF2, SPEG, SPEM2, SPG11, SPG21, SPHK2, SPHKAP, SPI1, SPICE1,
SPIDR, SPIN2A, SPIN2B, SPIN2P1, SPINDOC, SPINK4, SPINK5, SPINT1, SPIRE1, SPN, SPNS1, SPNS2, SPNS3, SPOCK2, SPOUT1, SPPL2B, SPPL3, SPRED3, SPRR2A, SPRR2F, SPRYD3, SPSB1, SPTA1, SPTAN1, SPTBN1,
SPTBN2, SPTSSB, SPZ1, SQLE, SRA1, SRC, SRCIN1, SRD5A2, SRD5A3-AS1, SREBF1, SRGAP1, SRGAP3, SRGAP3-AS2, SRGN, SRL, SRP68, SRP9, SRPK2, SRPRA, SRRM2, SRRM3, SRRT, SRSF1, SRSF2, SRSF5,
SS18L1, SSBP2, SSBP3, SSBP4, SSH1, SSH2, SSPN, SSR2, SSR4, SST, SSTR3, SSTR5-AS1, SSUH2, ST3GAL1, ST3GAL3, ST3GAL3-AS1, ST6GAL1, ST6GALNAC1, ST6GALNAC2, ST6GALNAC2P1, ST6GALNAC4, ST7L, ST8SIA4, ST8SIA5, ST8SIA6,
STAB1, STAC3, STAG3, STAR, STARD10, STARD13, STARD3, STARD5, STARD7, STAT1, STAT2, STAT3, STAT4, STAT6, STBD1, STC2, STEAP2, STIM1, STIMATE, STIP1, STK10, STK11IP, STK17A, STK32B, STK33,
STK36, STK38, STK4-DT, STMN2, STOML1, STOML2, STON1-GTF2A1L, STPG1, STPG4, STRA8, STRADA, STRIP1, STRN4, STT3A, STT3A-AS1, STX16, STX1B, STX3, STXBP1, STXBP2, STYXL1, STYXL2, SUB1, SUCLA2P2, SUCLG1,
SUGP1, SUGT1P1, SULF1, SULF2, SULT1C2, SULT2B1, SUMO2, SUN1, SUN3, SUOX, SUPT3H, SUPT4H1, SUPT5H, SUSD3, SUSD4, SUV39H1, SV2B, SVIL, SYBU, SYCE1L, SYCP1, SYDE1, SYN1, SYN2, SYN3,
SYNC, SYNDIG1, SYNGAP1, SYNGR1, SYNJ2-IT1, SYNPO, SYNPO2, SYNPO2L, SYNPO2L-AS1, SYP-AS1, SYPL1, SYT13, SYT3, SYT5, SYT7, SYT9, SYT9-AS1, SYTL1, SZT2, SZT2-AS1, TAAR3P, TAB1, TAC3, TAC4, TACC1,
TACC2, TACR2, TADA3, TAF1, TAF12, TAF13P2, TAF15, TAF1C, TAF4, TAF6L, TAFA2, TAFA3, TAFAZZIN, TAL1, TAMM41, TANC2, TANGO2, TANGO6, TAOK2, TAP1, TAP2, TAPBP, TAPBPL, TARBP1, TARDBP,
TARS1, TARS2, TAS2R12P, TAT, TAX1BP1, TBC1D1, TBC1D10A, TBC1D10B, TBC1D10C, TBC1D17, TBC1D20, TBC1D3JP, TBC1D3P6, TBC1D8, TBC1D9, TBCB, TBCC, TBCCD1, TBCD, TBCEL, TBKBP1, TBPL1, TBX19, TBX4, TBXT,
TC2N, TCAIM, TCAM1P, TCAP, TCEA3, TCF12, TCF19, TCF20, TCF25, TCF3, TCF7, TCF7L2, TCHP, TCOF1, TCP10L, TCP10L3, TDRD10, TDRKH, TEAD1-AS1, TEAD2, TECPR2, TEDC2, TEFM, TEKT3, TEKT5,
TENM4, TENM4-AS1, TENT4A, TEP1, TEPSIN, TERF1, TERF2, TERT, TESC, TESK1, TESMIN, TET3, TEX14BP, TEX19, TEX2, TEX261, TEX264, TEX35, TEX47, TEX51, TEX52, TF, TFAP2A, TFAP2E, TFAP2E-AS1,
TFAP4, TFE3, TFEB, TFF2, TFG, TFIP11, TFR2, TG, TGFA-IT1, TGFB1I1, TGFB3, TGFBI, TGFBR1, TGM2, TGM5, TGM7, TGOLN2, THADA, THBS2, THBS3, THBS3-AS1, THEM5, THEM6, THEMIS2, THOC5,
THRA, THRIL, TIAM1, TIE1, TIGAR, TIGD3, TIGIT, TILRLS, TIMD4, TIMP4, TINAGL1, TJAP1, TKFC, TKT, TLCD1, TLCD3A, TLCD3B, TLE1, TLE2, TLE4, TLE5, TLE6, TLK2, TLL2, TLN1,
TLN2, TLNRD1, TLR12P, TLR3, TLX1, TLX1NB, TM4SF1, TM4SF18, TM4SF5, TM7SF2, TM9SF4, TMA7B, TMBIM1, TMC5-AS1, TMC6, TMC8, TMCC2, TMEFF2, TMEM105, TMEM109, TMEM114, TMEM120A, TMEM120B, TMEM125, TMEM126B,
TMEM131L, TMEM132B, TMEM134, TMEM143, TMEM145, TMEM151B, TMEM163, TMEM170A, TMEM175, TMEM178A, TMEM179, TMEM179B, TMEM18, TMEM184A, TMEM184B, TMEM184B-AS1, TMEM204, TMEM208, TMEM213, TMEM214, TMEM238L, TMEM246-AS1, TMEM248, TMEM25, TMEM253,
TMEM256, TMEM266-AS1, TMEM273, TMEM277P, TMEM37, TMEM38B, TMEM40, TMEM44, TMEM45A, TMEM54, TMEM63B, TMEM63C, TMEM70, TMEM74B, TMEM79, TMEM86A, TMEM86B, TMEM8B, TMEM91, TMEM94, TMIGD3, TMOD1, TMPRSS4, TMPRSS5, TMPRSS7,
TMT1B, TNF, TNFAIP1, TNFAIP8, TNFRSF11B, TNFRSF13B, TNFRSF13C, TNFRSF14, TNFRSF1A, TNFRSF1B, TNFSF8, TNFSF9, TNIK, TNIP1, TNIP3, TNK1, TNK2, TNN, TNNC1, TNNC2, TNNI1, TNNI3, TNNI3K, TNNT1, TNNT2,
TNNT3, TNP2, TNRC18, TNRC6A, TNRC6C-AS1, TNS1, TNS2, TNS2-AS1, TNS4, TNXB, TOB1-AS1, TOGARAM2, TOLLIP, TOM1, TOM1L1, TOM1L2, TOMM20P3, TOMM40, TOMM40L, TOMM7, TONSL, TOP1, TOP1MT, TOP3B, TOX4,
TP53, TP53BP1, TP53I13, TP53I3, TP53TG3GP, TP53TG5, TP73, TPD52, TPGS2, TPI1, TPM1, TPM3, TPM4, TPPP2, TPPP3, TPR, TPRG1, TPRKB, TPRXL, TPSAB1, TPSG1, TPST2, TPT1P3, TRAC, TRADD,
TRAF2, TRAF4, TRAF7, TRAIP, TRAJ27, TRAJ4, TRAJ44, TRAJ45, TRAJ48, TRAPPC14, TRAPPC2L, TRAPPC4, TRAPPC9, TRAV27, TRBJ1-6, TRBV24OR9-2, TRBV4-2, TRBV9, TRCG1P, TRDJ2, TREML1, TREML2, TREML4, TRERF1, TRGV3,
TRGV5P, TRIM10, TRIM14, TRIM27, TRIM29, TRIM3, TRIM31, TRIM39, TRIM4, TRIM41, TRIM46, TRIM50, TRIM52, TRIM54, TRIM55, TRIM62, TRIM66, TRIM7, TRIO, TRIOBP, TRIP12, TRIP6, TRMT10B, TRMT10BP1, TRMT13,
TRMT2A, TRMT44, TRMU, TRO, TRPC4AP, TRPC6P1, TRPM4, TRPM8, TRPV1, TRPV3, TRPV5, TSC2, TSEN2, TSFM, TSGA10, TSHZ2, TSKS, TSLP, TSN, TSNAX, TSPAN1, TSPAN11, TSPAN15, TSPAN18, TSPAN3,
TSPAN9, TSPEAR-AS1, TSPOAP1, TSPOAP1-AS1, TSPYL2, TSSC2, TSSK4, TTBK1, TTC12, TTC12-DT, TTC13, TTC16, TTC17, TTC21A, TTC21B, TTC22, TTC24, TTC28, TTC28-AS1, TTC36-AS1, TTC39A, TTC39C, TTC41P, TTC7A, TTC7B,
TTC9, TTC9-DT, TTF2, TTL, TTLL3, TTLL4, TTLL8, TTLL9, TTYH1, TTYH3, TUB, TUB-AS1, TUBA1C, TUBA3FP, TUBB4BP2, TUFM, TUG1, TULP1, TVP23A, TWF2, TWNK, TXNDC11, TXNDC15, TXNDC2, TXNRD1,
TYK2, TYROBP, U2AF2, U2SURPP1, UACA, UBA1, UBAP2L, UBASH3B, UBE2C, UBE2D3, UBE2D4, UBE2E1, UBE2F, UBE2G1, UBE2I, UBE2L6, UBE2O, UBE2Q1, UBE2Q1-AS1, UBE2V1, UBE2Z, UBE3A, UBE3B, UBE4B, UBL4B,
UBL7-DT, UBN1, UBN2, UBR4, UBR5, UBTF, UBXN10, UBXN10-AS1, UBXN11, UBXN6, UCK1, UCK2, UCKL1, UCP2, UEVLD, UFSP1, UGP2, UGT1A5, UGT3A1, UGT3A2, UICLM, UIMC1, ULK1, UMOD, UNC13A,
UNC13B, UNC13D, UNC45A, UNC5B-AS1, UNC5CL, UNC79, UNC93A, UNC93B1, UNK, UPK1A, UPK1B, UPK2, UPP1, UQCC1, UQCRC1, UQCRHP1, UQCRHP4, URB1, UROC1, UROS, USB1, USF1, USF2, USH1C, USP1,
USP11, USP20, USP22, USP26, USP3, USP32, USP34, USP35, USP36, USP39, USP40, USP43, USP49, USP5, USP50, USP54, USP7, UTP23, UTP4, UTP6, UTRN, UXS1, VAC14, VANGL1, VANGL2,
VAPB, VARS1, VARS2, VAT1, VAV1, VAV3, VCF1, VCL, VCP, VDAC1P13, VEGFA, VEGFB, VEPH1, VGLL2, VGLL4, VIL1, VILL, VIM2P, VIPR1, VKORC1, VMA12, VMP1, VN1R107P, VN2R9P, VNN1,
VOPP1, VPREB3, VPS11, VPS13A, VPS13B, VPS13C, VPS16, VPS28, VPS33B, VPS37B, VPS39, VPS41, VPS4A, VPS52, VPS53, VPS8, VRK2, VRK3, VSIG10, VSIG10L, VSIG4, VSTM2A, VSTM2L, VSTM4, VTCN1,
VTI1A, VTI1B, VTRNA2-2P, VWA5B1, VWA5B2, VWA8P1, VWCE, VWF, VXN, WAS, WASHC5, WBP11P1, WBP1LP1, WBP2NL, WDCP, WDFY4, WDPCP, WDR11, WDR11-DT, WDR19, WDR25, WDR27, WDR35, WDR46, WDR59,
WDR73, WDR74, WDR83, WDR83OS, WDR87BP, WDR89, WDR97, WFDC1, WFDC2, WFDC3, WFDC8, WFS1, WHR1, WIPF1, WIPF2, WIZ, WLS, WNK1, WNK2, WNK4, WNT1, WNT10A, WNT10B, WNT4, WNT5B,
WNT8B, WSB2, WSCD1, WT1, WT1-AS, WWOX, WWP2, WWTR1, XAB2, XAF1, XAGE3, XG, XIRP1, XIRP2, XKR6, XNDC1N, XPNPEP1, XPO7, XRCC1, XRCC6, XRN1, XRRA1, XXYLT1, YARS1, YBX2,
YBX3, YIF1A, YIF1B, YIPF3, YJU2B, YOD1, YPEL2, YPEL4, YTHDF3, YTHDF3P1, YWHAB, Y_RNA, Z82173.1, Z97353.2, Z97652.1, Z98747.1, Z98884.1, Z99916.1, ZAP70, ZBP1, ZBTB16, ZBTB20, ZBTB20-AS4, ZBTB25, ZBTB3,
ZBTB35, ZBTB39, ZBTB4, ZBTB7B, ZBTB7C, ZBTB9, ZC3H12D, ZC3H14, ZC3H18, ZC3H7A, ZCCHC2, ZCCHC24, ZCCHC4, ZCWPW1, ZDHHC1, ZDHHC11, ZDHHC11B, ZDHHC14, ZDHHC16, ZDHHC18, ZDHHC5, ZDHHC7, ZEB2, ZFAS1, ZFAT,
ZFHX2, ZFHX3, ZFHX4, ZFP36, ZFP36L1, ZFPM2, ZFR2, ZFTRAF1, ZFYVE1, ZFYVE16, ZFYVE19, ZFYVE26, ZFYVE27, ZFYVE28, ZIC3, ZIM2-AS1, ZKSCAN4, ZMAT4, ZMIZ1, ZMIZ2, ZMYND10, ZMYND15, ZNF114, ZNF12, ZNF142,
ZNF143, ZNF146, ZNF17, ZNF19, ZNF204P, ZNF207, ZNF213, ZNF213-AS1, ZNF215, ZNF219, ZNF223, ZNF239, ZNF252P, ZNF260, ZNF264, ZNF274, ZNF276, ZNF28, ZNF281, ZNF283, ZNF284, ZNF300, ZNF300P1, ZNF317, ZNF318,
ZNF320, ZNF331, ZNF334, ZNF33B, ZNF341, ZNF341-AS1, ZNF345, ZNF346, ZNF358, ZNF362, ZNF366, ZNF37BP, ZNF382, ZNF384, ZNF385A, ZNF385D, ZNF395, ZNF418, ZNF419, ZNF423, ZNF438, ZNF445, ZNF462, ZNF471, ZNF475,
ZNF48, ZNF502, ZNF503, ZNF503-AS1, ZNF503-AS2, ZNF512, ZNF513, ZNF514, ZNF521, ZNF524, ZNF527, ZNF529, ZNF530, ZNF540, ZNF544, ZNF548, ZNF557, ZNF558, ZNF565, ZNF566-AS1, ZNF568, ZNF570, ZNF571, ZNF571-AS1, ZNF574,
ZNF580, ZNF581, ZNF585B, ZNF592, ZNF597, ZNF608, ZNF611, ZNF613, ZNF616, ZNF619, ZNF630, ZNF639, ZNF641, ZNF660, ZNF662, ZNF667, ZNF667-AS1, ZNF683, ZNF691, ZNF691-DT, ZNF692, ZNF697, ZNF71, ZNF740, ZNF76,
ZNF761, ZNF789, ZNF790, ZNF792, ZNF793, ZNF793-AS1, ZNF804B, ZNF827, ZNF829, ZNF83, ZNF836, ZNF839, ZNF841, ZNF850-DT, ZNF875, ZNF890P, ZNHIT3, ZNRD2, ZNRF3, ZNRF4, ZPBP, ZSCAN18, ZSCAN29, ZSCAN30, ZSCAN32,
ZSCAN5A, ZSCAN5B, ZSCAN5C, ZSWIM8, ZSWIM9, ZYX, ZZEF1
